# Osteogenic upregulated genes

Organism: Homo sapiens
Source: Enrichr library Enrichr Users Contributed Lists 2020
Set type: gene lists contributed by users
Resource: https://maayanlab.cloud/Enrichr

Genes (179):
SCP2, KRT19, MASP1, SIDT2, LMO7, ALPK2, CD36, NEXN, TPM2, CCNB2, MYBL1, OXTR, TRIM59, PLXDC2, MCM6, GLS, LYRM7, S100A4, CCND1, LMOD1, PRPS1, CD59, CALD1, BPNT1, ST3GAL5,
TPD52L1, ALDH1B1, AK5, NFIX, SESN3, PRR11, KCNMA1, HMGN5, TBC1D2, PODNL1, TK2, MFAP5, ALDH7A1, LSAMP, LYPD6B, INA, LIMA1, PLAU, KRTAP1-4, CHCHD7, MECOM, KRTAP1-1, HAPLN3, SYNPO2, KCNS3,
HSD17B6, SERTAD4, MR1, HLA-DMA, SLC7A8, RCAN3, PRICKLE1, GAP43, ACAN, KRT14, HSPB6, KRTAP1-3, COL15A1, ACTC1, TAGLN, FAM171B, B3GALNT1, GALNT10, GPC4, EDIL3, NRP2, NUSAP1, CFAP263, NYNRIN, KIAA1217,
BIRC5, CTSK, GREM2, VCL, SGCD, CCNB1, ENDOD1, MAP7D3, ACTA2, PLCE1, RMDN1, KRABD5, SCIN, COL4A1, FITM2, LUM, PLCD3, AHNAK2, PALLD, KIF23, THY1, CENPF, PRUNE2, MYL9, SLC25A30,
MYLK, ARHGAP18, KRTAP2-4, RIMS1, LANCL3, S100A6, TCAF1, PPP1R14A, TMEM14A, NDRG3, ATL1, FGF7, OLFML2B, UROS, PPP1R3C, RAB30, SPARC, FHL1, KRTAP2-2, CAV2, SLC44A2, LBH, LRRC32, GRIK2, TENM2,
FZD7, CKB, CRYAB, AMACR, DDAH2, KRTAP2-3, LRRC15, TIMP2, SNAI2, HACD4, BAMBI, ANKH, COMP, PRELP, ANKRD44, COL11A1, HAPLN1, FBLN5, NIPAL3, LAMA2, POSTN, PENK, ENPP1, PLS3, JAZF1,
AS3MT, COX7A1, SNRNP25, COL12A1, NPR3, PRSS23, ESYT1, HSPB7, TNS1, KRTAP1-5, CSPG4, KRTAP2-1, MAP1A, COPZ2, GALNT1, SUMO3, B3GALT2, SKP2, AKIP1, ENPP2, TBC1D2B, SFRP2, ADAMTSL1, SKA2, MEGF8,
LIMCH1, MAMLD1, ITGAV, EFHD1
